CPEB4 K562
Homo sapiens, ENCODE eCLIP, as collected in the RBP Gene Set Collection v1.0

Content: genes whose RNA carries reproducible eCLIP peaks of the protein in the named cell line

Bound RNAs (115):
NEAT1, LNPEP, MT2A, DDOST, MAPK1, DNAJC19, CKAP5, MYH9, NFKBIA, DCAF1, EZH2, RSRP1, GOLGA8A, FSCN1, JUND, RALGDS, ACTN4, KLHL12, TOP2A, SUN1, STAG2, MYC, FSCN3, RPN1, MLLT10,
TXNIP, SOCS7, UAP1, BTG2, EED, VAPA, CETN3, CELF1, ANXA1, NUP153, ZMYND8, SDE2, ARF5, VEZF1, ATP2B1, ICAM5, GNAI2, SETBP1-DT, ABI2, PABPC1, HMGN4, GPI, ZBED6, FRYL, SLC25A37,
RICTOR, CCNG2, KDM6B, NBN, HOXB7, FUBP1, NUFIP2, CLIC1, PPP3R1, KTN1, ABCF1, CR1L, NUCKS1, FECH, LINC02476, HMGB2, PIM1, MYLIP, CDK1, APH1A, XKR3, POGZ, KIFC1, KRAS, CPSF1,
KHDRBS1, NR1H2, ZC3H11A, CCNL2, CCNY, DDX5, SPOP, HNRNPH1, VEGFA, HNRNPA0, IGF2BP1, DDIT4, NKTR, MIDN, TIAL1, SRSF5, RCN2, LRP8, SRSF1, PDE4A, TAF15, KDSR, SRSF4, OSTC, VASP,
HNRNPD, MAGOH, HOXB9, HNRNPA2B1, EMSY, CPSF6, GLUL, DIAPH1, G3BP1, SETD5, DDAH2, TOMM40, GIGYF1, CCAR1, GET4
